Gene set: DG(18:2(9Z,12Z)/20:5(5Z,8Z,11Z,14Z,17Z)/0:0)
Species: Homo sapiens
Database: Harmonizome dataset HMDB Metabolites of Enzymes
Link: http://www.hmdb.ca/metabolites/HMDB07259
Set type: metabolite
Association: protein-metabolite associations by manual literature curation
Measurement: association by literature curation

Genes (120):
- AGK (acylglycerol kinase)
- AKAP13 (A-kinase anchoring protein 13)
- ARAF (A-Raf proto-oncogene, serine/threonine kinase)
- ARHGAP29 (Rho GTPase activating protein 29)
- ARHGAP45 (Rho GTPase activating protein 45)
- ARHGEF2 (Rho/Rac guanine nucleotide exchange factor 2)
- ARHGEF28 (Rho guanine nucleotide exchange factor 28)
- AWAT1 (acyl-CoA wax alcohol acyltransferase 1)
- AWAT2 (acyl-CoA wax alcohol acyltransferase 2)
- BRAF (B-Raf proto-oncogene, serine/threonine kinase)
- CDC42BPA (CDC42 binding protein kinase alpha)
- CDC42BPB (CDC42 binding protein kinase beta)
- CDC42BPG (CDC42 binding protein kinase gamma)
- CDIPT (CDP-diacylglycerol--inositol 3-phosphatidyltransferase)
- CDS1 (CDP-diacylglycerol synthase 1)
- CDS2 (CDP-diacylglycerol synthase 2)
- CEL (carboxyl ester lipase)
- CHN1 (chimerin 1)
- CHN2 (chimerin 2)
- CHPT1 (choline phosphotransferase 1)
- CIT (citron rho-interacting serine/threonine kinase)
- DAGLA (diacylglycerol lipase alpha)
- DAGLB (diacylglycerol lipase beta)
- DEF8 (differentially expressed in FDCP 8 homolog)
- DGAT1 (diacylglycerol O-acyltransferase 1)
- DGAT2 (diacylglycerol O-acyltransferase 2)
- DGAT2L6 (diacylglycerol O-acyltransferase 2 like 6)
- DGKA (diacylglycerol kinase alpha)
- DGKB (diacylglycerol kinase beta)
- DGKD (diacylglycerol kinase delta)
- DGKE (diacylglycerol kinase epsilon)
- DGKG (diacylglycerol kinase gamma)
- DGKH (diacylglycerol kinase eta)
- DGKI (diacylglycerol kinase iota)
- DGKK (diacylglycerol kinase kappa)
- DGKQ (diacylglycerol kinase theta)
- DGKZ (diacylglycerol kinase zeta)
- GAL3ST1 (galactose-3-O-sulfotransferase 1)
- GMIP (GEM interacting protein)
- KSR1 (kinase suppressor of ras 1)
- KSR2 (kinase suppressor of ras 2)
- LIPC (lipase C, hepatic type)
- LIPE (lipase E, hormone sensitive type)
- LIPF (lipase F, gastric type)
- LIPG (lipase G, endothelial type)
- LPL (lipoprotein lipase)
- MOGAT1 (monoacylglycerol O-acyltransferase 1)
- MOGAT2 (monoacylglycerol O-acyltransferase 2)
- MOGAT3 (monoacylglycerol O-acyltransferase 3)
- MYO9A (myosin IXA)
- MYO9B (myosin IXB)
- PCYT1A (phosphate cytidylyltransferase 1A, choline)
- PDZD8 (PDZ domain containing 8)
- PGS1 (phosphatidylglycerophosphate synthase 1)
- PITPNM1 (phosphatidylinositol transfer protein membrane associated 1)
- PLCB1 (phospholipase C beta 1)
- PLCB2 (phospholipase C beta 2)
- PLCB3 (phospholipase C beta 3)
- PLCB4 (phospholipase C beta 4)
- PLCD1 (phospholipase C delta 1)
- PLCD3 (phospholipase C delta 3)
- PLCD4 (phospholipase C delta 4)
- PLCE1 (phospholipase C epsilon 1)
- PLCG1 (phospholipase C gamma 1)
- PLCG2 (phospholipase C gamma 2)
- PLCH1 (phospholipase C eta 1)
- PLCH2 (phospholipase C eta 2)
- PLCZ1 (phospholipase C zeta 1)
- PLEKHM1 (pleckstrin homology and RUN domain containing M1)
- PLEKHM1P1 (pleckstrin homology and RUN domain containing M1 pseudogene 1)
- PLEKHM3 (pleckstrin homology domain containing M3)
- PLPP1 (phospholipid phosphatase 1)
- PLPP2 (phospholipid phosphatase 2)
- PLPP3 (phospholipid phosphatase 3)
- PNLIP (pancreatic lipase)
- PNLIPRP1 (pancreatic lipase related protein 1)
- PNLIPRP2 (pancreatic lipase related protein 2 (gene/pseudogene))
- PNLIPRP3 (pancreatic lipase related protein 3)
- PNPLA2 (patatin like domain 2, triacylglycerol lipase)
- PNPLA3 (patatin like domain 3, 1-acylglycerol-3-phosphate O-acyltransferase)
- PNPLA4 (patatin like domain 4, phospholipase and triacylglycerol lipase)
- PRKCA (protein kinase C alpha)
- PRKCB (protein kinase C beta)
- PRKCD (protein kinase C delta)
- PRKCE (protein kinase C epsilon)
- PRKCG (protein kinase C gamma)
- PRKCH (protein kinase C eta)
- PRKCI (protein kinase C iota)
- PRKCQ (protein kinase C theta)
- PRKCZ (protein kinase C zeta)
- PRKD1 (protein kinase D1)
- PRKD2 (protein kinase D2)
- PRKD3 (protein kinase D3)
- RACGAP1 (Rac GTPase activating protein 1)
- RAF1 (Raf-1 proto-oncogene, serine/threonine kinase)
- RAPGEF2 (Rap guanine nucleotide exchange factor 2)
- RASGRP1 (RAS guanyl releasing protein 1)
- RASGRP2 (RAS guanyl releasing protein 2)
- RASGRP3 (RAS guanyl releasing protein 3)
- RASGRP4 (RAS guanyl releasing protein 4)
- RASSF1 (Ras association domain family member 1)
- RASSF5 (Ras association domain family member 5)
- ROCK1 (Rho associated coiled-coil containing protein kinase 1)
- ROCK2 (Rho associated coiled-coil containing protein kinase 2)
- SGMS1 (sphingomyelin synthase 1)
- SGMS2 (sphingomyelin synthase 2)
- SNTG1 (syntrophin gamma 1)
- STAC (SH3 and cysteine rich domain)
- STAC2 (SH3 and cysteine rich domain 2)
- STAC3 (SH3 and cysteine rich domain 3)
- TNS2 (tensin 2)
- TRPC3 (transient receptor potential cation channel subfamily C member 3)
- TRPC6 (transient receptor potential cation channel subfamily C member 6)
- TRPC7 (transient receptor potential cation channel subfamily C member 7)
- UNC13A (unc-13 homolog A)
- UNC13B (unc-13 homolog B)
- UNC13C (unc-13 homolog C)
- VAV1 (vav guanine nucleotide exchange factor 1)
- VAV2 (vav guanine nucleotide exchange factor 2)
- VAV3 (vav guanine nucleotide exchange factor 3)
